Onecut1 (one cut domain, family member 1)
Mus musculus, TransmiR v3, ChIP-seq

Level 1: binding at a predicted promoter (72):
mmu-let-7a-2, mmu-let-7g, mmu-let-7k, mmu-mir-100, mmu-mir-101a, mmu-mir-101b, mmu-mir-101c, mmu-mir-12178, mmu-mir-12196, mmu-mir-12201, mmu-mir-1231, mmu-mir-125b-1, mmu-mir-141, mmu-mir-192, mmu-mir-1933, mmu-mir-1938, mmu-mir-194-2, mmu-mir-1942, mmu-mir-1956, mmu-mir-200c, mmu-mir-211, mmu-mir-3064, mmu-mir-3067, mmu-mir-3076, mmu-mir-3101,
mmu-mir-3103, mmu-mir-340, mmu-mir-3473g, mmu-mir-378c, mmu-mir-483, mmu-mir-5100, mmu-mir-5103, mmu-mir-5113, mmu-mir-5124a, mmu-mir-5134, mmu-mir-5136, mmu-mir-592, mmu-mir-6353, mmu-mir-6379, mmu-mir-6392, mmu-mir-6404, mmu-mir-6412, mmu-mir-6537, mmu-mir-675, mmu-mir-6896, mmu-mir-6899, mmu-mir-6911, mmu-mir-6920, mmu-mir-6928, mmu-mir-6934,
mmu-mir-6936, mmu-mir-6965, mmu-mir-6969, mmu-mir-697, mmu-mir-6995, mmu-mir-7022, mmu-mir-704, mmu-mir-7068, mmu-mir-7089, mmu-mir-7116, mmu-mir-7117, mmu-mir-7212, mmu-mir-7219, mmu-mir-7225, mmu-mir-7240, mmu-mir-7653, mmu-mir-7664, mmu-mir-7671, mmu-mir-7684, mmu-mir-7687, mmu-mir-8103, mmu-mir-8107

Level 2: binding at a promoter supported by high-throughput data (13):
- mmu-mir-7668
- mmu-mir-6990
- mmu-mir-7042
- mmu-mir-3572
- mmu-mir-301a
- mmu-mir-8094
- mmu-mir-721
- mmu-mir-6975
- mmu-mir-122
- mmu-mir-343
- mmu-mir-1839
- mmu-mir-6972
- mmu-mir-219b
